Organism: Homo sapiens
Source: miEAA, miRTarBase mature

microRNAs (12):
hsa-miR-1261, hsa-miR-382-3p, hsa-miR-4684-5p, hsa-miR-4729, hsa-miR-4768-5p, hsa-miR-5191, hsa-miR-520f-5p, hsa-miR-552-5p, hsa-miR-5696, hsa-miR-6809-3p, hsa-miR-6833-3p, hsa-miR-889-3p

microRNA set: LIMS4
